Kyasanur Forest disease virus NS1
Homo sapiens, Enrichr library Virus-Host PPI P-HIPSTer 2020

Set type: human proteins that interact, or are predicted to interact, with a virus or viral protein
Resource: http://phipster.org/

Genes (11):
YWHAG, GRB2, YWHAH, RBL1, RB1, YWHAQ, YWHAB, STAT3, SFN, YWHAZ, YWHAE
